Organism: Mus musculus
Source: Enrichr library MGI Mammalian Phenotype Level 4 2024
Set type: genes associated with a phenotype
Resource: http://www.informatics.jax.org/

Genes (47):
Col15a1, Tpm3, Igf1, Myf6, Hsd17b3, Myod1, Hspg2, Hip1, Tlr7, Stag1, Neu2, Capn3, Mstn, Ocln, Dll1, Cacna1s, Cox6a1, Chat, Eef1a2, Lep, Hoxa3, Sun1, Eif4h, Foxn1, Ep300,
Kat6b, Alx4, Col6a1, Nf1, Ednra, Slc6a8, Ngfr, Ntf3, Mymx, Myf5, Dmd, Synm, Large1, Nog, Kdm3a, Scn4a, P3h4, Alpl, Sgcb, Igf1r, Sh3pxd2a, Araf

Gene list: Abnormal Muscle Morphology MP:0002108
